Compound: phenol
Species: Homo sapiens
Database: DSigDB
Evidence: text mining of abstracts

Genes named with it (82):
- ATP8A2 (ATPase phospholipid transporting 8A2): PMID 24900786, 21237286, 20346916, 24039150, 21634403, 22509330
- IFNG (interferon gamma): PMID 21050783, 22199060, 22754316, 20089808, 24791566
- HLP (hyperkeratosis lenticularis perstans): PMID 20212268, 24604243, 24604243, 23673225, 24446304
- TYR (tyrosinase): PMID 20532304, 24148506, 23849755, 21123042, 20540422, 23395727
- PLXNA3 (plexin A3): PMID 24576979, 23296918, 25021782, 23540812, 23861571, 23285981
- TUBGCP2 (tubulin gamma complex component 2): PMID 23893048, 22685403, 23076331, 24567418, 22459975, 23470014
- ACE (angiotensin I converting enzyme): PMID 24430482, 23128748, 23500793, 23515893, 24791712
- USO1 (USO1 vesicle transport factor): PMID 20667719, 20667720, 20179845, 22982809, 21414390
- POLD4 (DNA polymerase delta 4, accessory subunit): PMID 21887248, 21938469, 20730438, 20836978, 20954072, 20089808
- PMP2 (peripheral myelin protein 2): PMID 21063580, 21647931, 20218711, 25004256, 21761919, 21446736
- KCNJ3 (potassium inwardly rectifying channel subfamily J member 3): PMID 20934806, 25078844, 23796608, 20471166, 24355013, 23298638
- NDUFA5 (NADH:ubiquinone oxidoreductase subunit A5): PMID 21366224, 24351130, 23561120, 19787347, 20204549, 21284196
- SLC6A3 (solute carrier family 6 member 3): PMID 22319197, 22516915, 22029276, 20628000, 22138428, 22634505
- CYP2B6 (cytochrome P450 family 2 subfamily B member 6): PMID 20920462, 23247148, 21228205, 21301907, 21301907, 24446304
- SPINK1 (serine peptidase inhibitor Kazal type 1): PMID 22270690, 21750905, 22279924, 22542205, 23192025
- CSN2 (casein beta): PMID 22950602, 20969899, 24113824, 24686838, 24686838, 24531270
- AKR1B1 (aldo-keto reductase family 1 member B): PMID 23569883, 22927406, 23584859, 22864173, 20855194
- DDR2 (discoidin domain receptor tyrosine kinase 2): PMID 21180701, 20361925, 21080710, 24497711, 24497711, 24497711
- NR4A3 (nuclear receptor subfamily 4 group A member 3): PMID 21780598, 22370201, 24177165, 22119308, 21628067, 21220146
- BCL2 (BCL2 apoptosis regulator): PMID 21762689, 21499890, 23059628, 20561027, 21776820, 21705299
- COX8C (cytochrome c oxidase subunit 8C): PMID 22136251, 22734833, 20359030, 24061564, 22864521, 24877079
- TP53 (tumor protein p53): PMID 21029772, 21887248, 20151649, 21776820, 22465181, 25100434
- AATF (apoptosis antagonizing transcription factor): PMID 22149516, 21627404, 20097186, 21978132, 23357566, 21708212
- ESR1 (estrogen receptor 1): PMID 23560076, 24695349, 23586645, 24268550, 22971524, 20302450
- CASP3 (caspase 3): PMID 21762689, 22438954, 22138428, 24290428, 22739044, 20561027
- SNRPB (small nuclear ribonucleoprotein polypeptides B and B1): PMID 21093254, 20177888, 24572145, 21229743, 22902132, 20832933
- LDHA (lactate dehydrogenase A): PMID 24422491, 22740621, 20170642, 23939164, 19948159, 23419549
- GPX1 (glutathione peroxidase 1): PMID 20643147, 20662890, 24603671, 19647335, 24630969
- PHETA1 (PH domain containing endocytic trafficking adaptor 1): PMID 23231906, 23855368, 24531271, 24295047, 24038111, 20801890
- SLC52A2 (solute carrier family 52 member 2): PMID 21392984, 22525313, 23061562, 21038854, 21903392, 24016002
- AURKB (aurora kinase B): PMID 23572692, 24093754, 21356239, 24057926, 20089808
- MMP9 (matrix metallopeptidase 9): PMID 20102205, 24695379, 24482695, 22186621, 22280355, 24424498
- MAPK3 (mitogen-activated protein kinase 3): PMID 23180656, 23180656, 22997771, 24482695, 22329816, 21278053
- GYPE (glycophorin E (MNS blood group)): PMID 21464924, 21464924, 20176691, 20176691, 20176691, 21123165
- TBX1 (T-box transcription factor 1): PMID 22858862, 24744692, 22313807, 21229769, 20352823, 22047723
- TNF (tumor necrosis factor): PMID 22957848, 20799400, 22308722, 20102205, 22088309, 24140921
- REG3A (regenerating family member 3 alpha): PMID 20112100, 20112100, 21542591, 21548565, 20097186
- CBL (Cbl proto-oncogene): PMID 24936232, 21705299, 23645771, 24615037, 24446304, 22398194
- MMP2 (matrix metallopeptidase 2): PMID 20528747, 24695379, 22186621, 22280355, 22827697
- CYLD (CYLD lysine 63 deubiquitinase): PMID 22945479, 19818556, 22771566, 22432317, 23933907, 23815432
- IRF6 (interferon regulatory factor 6): PMID 23443162, 24137605, 24605658, 24167136, 21873161, 21463855
- TLR4 (toll like receptor 4): PMID 20799400, 22308722, 20023008, 24874372, 23239925, 23239925
- SLC25A16 (solute carrier family 25 member 16): PMID 20852777, 25049494, 22390263, 23319159, 22385477, 20437780
- CXCR1 (C-X-C motif chemokine receptor 1): PMID 20920462, 22969519, 22129167, 21837325, 22434488, 24506674
- ACHE (acetylcholinesterase (Yt blood group)): PMID 20056426, 23907423, 20645823, 21641207, 22008036, 21696302
- TRAPPC9 (trafficking protein particle complex subunit 9): PMID 23261264, 22643422, 21976195, 19557447, 21600629, 24316013
- CFB (complement factor B): PMID 24218855, 24975506, 25044896, 23296918, 23493062, 21714234
- BBS9 (Bardet-Biedl syndrome 9): PMID 24783548, 22137662, 23895434, 21188038, 24471158, 21621212
- MINDY3 (MINDY lysine 48 deubiquitinase 3): PMID 19962903, 23265903, 23010455, 21740099, 24189056, 24146385
- DECR1 (2,4-dienoyl-CoA reductase 1): PMID 22167219, 23206931, 22008307, 22482720, 21268084
- ROS1 (ROS proto-oncogene 1, receptor tyrosine kinase): PMID 21356523, 22044338, 24962387, 24607767, 22088309, 23059628
- EREG (epiregulin): PMID 23055074, 23588401, 22102055, 23493924, 21356271, 20949224
- ACKR5 (atypical chemokine receptor 5): PMID 25002483, 23983077, 22302391, 24497738, 20432237, 20432237
- SRPX (sushi repeat containing protein X-linked): PMID 22326229, 23246131, 24869630, 22486465, 22892685
- CASP9 (caspase 9): PMID 24290428, 22739044, 22302391, 22302391, 25100434
- SLC7A1 (solute carrier family 7 member 1): PMID 23103554, 22706798, 21933721, 21257774, 24433892, 23688730
- CYP2C8 (cytochrome P450 family 2 subfamily C member 8): PMID 23423282, 21784317, 23278103, 20212268, 20212268, 20212268
- SLC25A20 (solute carrier family 25 member 20): PMID 21718055, 22279903, 21689970, 22284503, 22450681, 19682086
- TYRP1 (tyrosinase related protein 1): PMID 24361706, 21900077, 22985591, 23540812, 24791712, 23611799
- ABCA1 (ATP binding cassette subfamily A member 1): PMID 21887248, 21184129, 21184129, 21356239, 21938469, 21938469
- SOD1 (superoxide dismutase 1): PMID 21284196, 24431510, 23567836, 20070844, 19647335
- MTOR (mechanistic target of rapamycin kinase): PMID 22583495, 22135877, 23627138, 23476707, 24579078, 20336006
- LNPEP (leucyl and cystinyl aminopeptidase): PMID 22007471, 19876755, 24772951, 23517011, 21732069
- GPSM3 (G protein signaling modulator 3): PMID 21531438, 21915429, 21052645, 21422616, 22830996, 19806377
- LCN1 (lipocalin 1): PMID 24897792, 22843763, 22943181, 21978132, 20961547, 20097155
- XDH (xanthine dehydrogenase): PMID 22470189, 23593576, 20738154, 23493924, 20800669, 20854873
- ALB (albumin): PMID 23411243, 22740621, 20714577, 23871019, 22754316
- IL6 (interleukin 6): PMID 20023008, 22044578, 21842874, 24576354, 24576354, 22696056
- CROT (carnitine O-octanoyltransferase): PMID 22197379, 22197379, 20795497, 22007471, 20097186
- DNER (delta/notch like EGF repeat containing): PMID 21489687, 19818556, 20362394, 21109248, 22261221, 21420235
- INS (insulin): PMID 21560023, 20810561, 23256662, 20388519, 21937288, 22129241
- ESR2 (estrogen receptor 2): PMID 20302450, 23748073, 20212268, 24148819, 19577453
- CYCS (cytochrome c, somatic): PMID 22093282, 20969899, 23169345, 23157446, 24974985, 22221539
- MPO (myeloperoxidase): PMID 23245305, 22793255, 21442922, 23122152, 22409307, 22519093
- CMPK1 (cytidine/uridine monophosphate kinase 1): PMID 25105016, 24191472, 19818556, 20408545, 21813241, 21656583
- HBB (hemoglobin subunit beta): PMID 20492235, 20816071, 20657927, 24352992, 21414390, 22339632
- REXO1L1P (REXO1 like 1, pseudogene): PMID 20070918, 23688730, 21506474, 20070844, 19647335, 24630969
- TUBE1 (tubulin epsilon 1): PMID 21718055, 24819406, 24658418, 21664138, 21982683, 24016002
- TAS2R62P (taste 2 receptor member 62, pseudogene): PMID 23561120, 21038854, 21984271, 21718050, 21927719, 21706169
- LYZ (lysozyme): PMID 22808748, 22038076, 20969899, 23236849, 24194951, 23058288
- OPTN (optineurin): PMID 19876755, 19876755, 24140921, 24140921, 21327414, 22696056
- MTR (5-methyltetrahydrofolate-homocysteine methyltransferase): PMID 20397440, 23764826, 22022398, 21248380, 22976059
